# Rin2

Organism: Mus musculus
Source: miEAA, NPInter mature

microRNAs (5):
- mmu-miR-1191a
- mmu-miR-1197-3p
- mmu-miR-200c-3p
- mmu-miR-216a-5p
- mmu-miR-667-3p
